# ZSCAN30 (zinc finger and SCAN domain containing 30)

Organism: Homo sapiens
Source: ChEA3, GTEx co-expression library
Content: the 300 genes whose expression follows the factor's most closely across GTEx samples

Co-expressed genes (300):
ZNF780B, ZNF302, ZNF585A, ZNF594, ZNF528, ZSCAN26, ZNF549, ZNF605, KLHL3, ZNF493, CROCCP3, PCBP4, ZNF175, ZBED8, VN1R1, RPAP2, ZNF248, ZNF404, ZNF638, POGZ, ZNF285, ZNF781, TRIM52, BIVM, SUPT7L,
MICAL3, CAPRIN2, LRCH3, SLC2A11, SPIN3, LUC7L3, ZNF30, ZNF529, EPM2AIP1, ZNF253, PNISR, TLE2, LINC01772, BICD1, TMEM120B, ZKSCAN8P1, RBFADN, ANKRD26, RNF146, TPCN1, ZNF547, ZNF337, ARVCF, ZNF540, SEC31B,
RGS11, ZNF177, ACVR2B, C3orf18, CAPS2, ZNF418, CECR2, ZBTB41, OSGEP, ZNF132, C2CD5, ZBTB46, ZNF382, DFFB, PRMT7, TNRC6C, ZNF251, STK24, ZNF585B, ZNF37A, DNAJC27-AS1, ALS2, ZNF793, ZNF181, ZNF532,
MTERF4, STARD4-AS1, ZNF767P, ZNF320, ZNF566, ZNF471, PPP1R3E, BRICD5, NR2C1, EIF6, KIAA1614, SLC27A1, RBM4B, GPATCH8, ZNF671, TAS2R14, TMEM161B-DT, TSC1, ZNF334, ZFP37, USP45, GGT7, PRCD, ZNF182, MAP3K12,
MYO18A, GFOD3P, RUNX1T1, ZNF491, ZNF606, ZNF37BP, ZNF772, ANK3, VSX1, EZH1, TNRC6A, GPR173, CLK4, TRMT9B, USP22, LRRC74BNL, TECTA, ZNF211, TBC1D10A, DICER1-AS1, ASIC3, ZNF521, ADAM20P1, MTERF2, DTX3,
GRIK2, ZNF419, CPLANE1, ZNF157, ZDHHC17, ZNF445, SNRNP70, LINC00667, KLHDC1, ZNF510, PCMTD2, SYNE1, UQCC1, UBAP1L, MTCL2, TMC2, GRIN2C, ABCC5, MYT1, MATCAP1, CDH15, RASGEF1C, DDX17, ARF6, MLH3,
ZNF347, TIGD7, ZNF441, NRIP2, ICA1L, ZNF721, CEP97, MINDY2, RAD52, OSGEPL1, C20orf204, L3MBTL1, ZNF785, PRRT2, CCDC175, ZNF112, ZNF527, PKD1, CLASP2, L1CAM, THEM4, TUBA8, RNF144A, PPFIA4, GATAD2A,
GPALPP1, XKR7, CNPY1, WSCD2, ZNF461, SLC25A27, UCKL1, ZNF596, ZFP14, SMG1P7, GPRASP1, RUFY2, GPSM1, LRP2BP, MAB21L1, MXD4, LINC00304, TMEM266, RNPC3, KCTD6, HECTD4, KLHL22, ZIC3, ZNF814, TUBE1,
MKRN7P, APRT, MISO1, FAM218A, ETV1, CCDC66, TAS2R4, SERPINB8, TMEM145, VPS45, AGO3, DMTF1, ZNF32-AS1, KLF3, DELE1, TARS3, MAPK8IP3, ZNF776, MTCL1, GNAI3, MORN1, MCF2L, ZIC4, PHC1, CACNA1A,
FGF9, ZNF83, PPIP5K1, CEP290, BARHL2, SRRM3, PCDHA2, GIN1, C8orf44, ZIC5, HMG20A, UPF3A, FGF17, EN2, ZNF23, NREP, CHD7, KPNA5, ZMAT1, ZFP2, BCAP31, SMCR5, TMEM178A, NEK9, KBTBD3,
ZRANB2, TRIM67, CAPN10-DT, MIR124-1HG, ZNF436-AS1, GNB3, RELN, ZNF862, ADSS2, ZKSCAN7, TOGARAM1, MRPS25, COX20, PAX6, ADAM22, NRXN3, VPS13C, PHF2, BCDIN3D-AS1, KCNK9, ZNF484, MAMDC4, PDE6C, CHN2, SYT14,
KCTD2, COA5, LINC02693, ZNF835, PTCD3, LINC02145, ZIC2, NEURL4, GRM4, SLC35F4, STX16, PGBD1, POLR3F, VWC2, HERC1, RBFOX2, SPHKAP, HSF4, SHF, TIA1, TTC21B, VAMP8, MDGA1, GABRA6, PRR35
